Organism: Homo sapiens
Source: ChEA3 tissue library, lung
Content: genes co-expressed with the factor in samples of this tissue

Co-expressed genes (300):
RP11-576N17.4, USP9YP5, AC018717.2, OR7E35P, AC096553.5, TEX13A, CDY2B, RBM22P13, AADACL4, CYB5AP4, HMGB3P16, RP11-137D19.1, RP11-101B14.4, RPL30P6, PIGPP3, RNF6P1, RP11-361M10.4, HNRNPMP2, RNF10P1, OR8U8, RP11-307I2.1, AC019178.2, GRPEL2P1, AC009237.6, RP11-597K23.1,
RP11-463M14.1, RHO, RP11-564C24.1, PGBD4P2, RPS26P5, C5orf47, RP11-131J4.12, KCNK18, Z95114.7, VDAC2P4, OR6V1, AC092106.2, OR4K3, RP11-183K14.1, RP11-560L11.1, TEKTL1, AC096664.2, RPS3AP15, RP11-453D16.1, SLC25A3P1, RPS4XP12, HMGB3P23, OR5M14P, RNF19BPY, RPS12P10,
RP11-91J3.1, OR7H2P, MTND6P5, TMEM114, HMGN1P36, CXADRP2, NFU1P1, OR10T1P, RP4-753D5.3, TRIM60P16, RP11-554D14.5, CTD-2509G16.1, RPS23P4, JCHAINP1, OR6N2, OR13F1, RP11-429O2.1, CDY1, HNRNPA3P16, INTS6P1, GTF3AP1, RP11-267D19.2, OR8U1, AE000658.25, RP11-17M15.4,
AC092421.1, RP11-231E6.3, OR13C8, RP11-344L13.1, RP1-281E18.1, IGLVV-66, TOPORSLP, CTC-369M3.1, PGBD4P4, LUZP4P1, PTCHD3, OR2G3, LINC02914, MTND5P22, TAAR6, HMGA1P7, PRYP4, RP5-1168A5.1, FEN1P1, NANOGP2, PHKG1P2, RP4-560B9.6, MTATP6P20, RP11-162I7.2, RP11-27G13.4,
GAPDHP57, GXYLT1P3, RP11-548K12.12, RP11-515C16.7, CDY2A, AC009474.1, ANKRD30BP3, NR1H5P, RP11-983C2.1, NOX3, RP11-216P16.7, RP11-222O23.1, OTOP3, SUCLA2P2, RP5-944M2.4, GHSR, RP11-453O22.1, PSMD12P1, RP11-252O18.3, RP11-474C8.5, TRMT112P7, SUCLA2P3, RP11-624D20.1, OR11Q1P, SRP72P1,
CIAPIN1P, SRSF10P1, RP11-230C9.1, RP11-336F14.1, RP11-76E16.2, FABP7, NXPE2, RP11-48L13.1, FDPSP5, MAGEA7P, TBC1D3P7, RP1-3E10.2, AP004289.1, ATXN3L, RP4-728D4.3, RP5-935K16.2, RP11-392A14.9, RP11-509P12.1, RP11-33E15.1, MMP20, ACTR3BP4, HPRT1P1, VN1R8P, RP11-1396O13.13, RP1-253B10.2,
CTD-3093B17.2, RP11-846F4.10, RPS10P18, ZNF72BP, SERPINB12, CTD-2315A10.2, RP11-803B1.2, OR2Y1, AC007064.22, OR4C45, WNT8A, RP4-635A23.3, AC007394.3, AC009313.2, RP11-302K17.3, RP11-467D10.2, RP11-317M22.1, BOLA3P2, LARP1P1, EIF4A1P1, CYB5AP5, UBE2D3P4, RP11-697N18.2, AC008265.2, RP11-1114A5.6,
OR10AE1P, RP11-655M14.4, RP11-200A13.1, EXOC5P1, AC109638.1, CTA-85E5.6, GPR151, RCC2P3, RP11-468N14.6, COX6CP6, RP11-66N11.6, RP11-393M18.5, RP11-708H21.1, RP11-82K18.2, SHH, PSMC1P4, SPIC, UBD, RP11-252C24.2, RPL7AP31, TVP23CP1, RP11-672A2.7, RP11-382N13.3, RP11-301A5.2, CTD-3018O17.6,
RPL34P21, TMPOP2, NLRP7, RPS6P23, RP13-146A14.1, MSH4, SULT1C2P2, AK3P2, RP11-468N14.7, RP11-310H4.6, PARP1P2, CTD-2350C19.5, FOXN1, RP11-526K21.2, MTATP6P17, CTC-260E6.12, RP11-428P16.3, MTCO3P20, CD200R1L, HSD17B7P1, HSPA8P15, DNAJA1P6, SULT1D1P, DEFB134, YBX1P5,
RSL24D1P3, VN1R20P, RPL23AP10, RP11-536C10.26, CTC-499B15.1, CALHM4, GPR156, BCL2L12P1, ZNF965P, STRA8, SPEM2, NTF6B, CTB-49A3.1, RP11-420K14.1, RP11-114H7.2, MTND5P25, MROH4P, AP000275.64, YWHABP1, RP11-472G23.3, AC090018.1, FBXO47, FABP7P2, ADAMTS19, SAA3P,
OR52T1P, RP11-162O12.1, MUSTN1, UBE2V2P2, LIN28A, RP11-492C2.1, OR5L1, ABCG8, CLUHP8, CYP19A1, CPA6, COL22A1, LCN9, XRCC6P5, RP11-349G13.3, SCUBE3, FSHR, TATDN2P1, RP11-342M3.2, RP11-632K20.6, TAL2, RP11-434H6.2, HBG1, RP11-399F4.1, IFNA4,
IGDCC3, RP11-737G21.1, RP11-598O8.1, CTD-2314B22.2, RP11-730A19.7, ASS1P2, FSHB, RP11-416A17.1, RP11-399D15.1, RHAG, FARSBP1, CENPVL3, OVOS2P, OFD1P2Y, KEL, RFX6, AC079248.1, RP11-184B22.2, RP11-216N14.10, RP11-60C6.6, MTND4LP12, SSXP10, RPL21P43, GLOD5, CENPVL1

Transcription factor: ASCL4 (achaete-scute family bHLH transcription factor 4)
